# butyryl-CoA catabolic process (GO:0044580)

Organism: Mus musculus
Source: miEAA, GO Annotations indirect mature

microRNAs (4):
- mmu-miR-26a-5p
- mmu-miR-124-3p
- mmu-miR-425-5p
- mmu-miR-297a-5p
